Disease: heart conduction disease
Species: Homo sapiens
Database: Alliance of Genome Resources disease annotations
Description: A cardiovascular system disease that involves the heart's electrical conduction system.
Identifier: DOID:10273
Synonyms: conduction system disorder; heart rhythm disease
Parent terms: is a heart disease
Child terms with annotated genes: Brugada syndrome (9); short QT syndrome (5); atrioventricular block (2); sinoatrial node disease (9); atrial fibrillation (68); catecholaminergic polymorphic ventricular tachycardia (7); atrial standstill 1 (1); atrial standstill 2 (1); progressive familial heart block (2); Wolff-Parkinson-White syndrome (6)
Evidence codes: IEA electronic annotation

Associated genes (35):
- KCNQ4 (potassium voltage-gated channel subfamily Q member 4): implicated via orthology, IEA based on KCNQ (Dme)
- PYGO2 (pygopus family PHD finger 2): implicated via orthology, IEA based on pygo (Dme)
- MME (membrane metalloendopeptidase): implicated via orthology, IEA based on Nep4 (Dme)
- CACNA2D3 (calcium voltage-gated channel auxiliary subunit alpha2delta 3): implicated via orthology, IEA based on stj (Dme)
- KCNQ2 (potassium voltage-gated channel subfamily Q member 2): implicated via orthology, IEA based on KCNQ (Dme)
- CAMK2D (calcium/calmodulin dependent protein kinase II delta): implicated via orthology, IEA based on CaMKII (Dme)
- KCNK16 (potassium two pore domain channel subfamily K member 16): implicated via orthology, IEA based on Ork1 (Dme)
- SREBF2 (sterol regulatory element binding transcription factor 2): implicated via orthology, IEA based on SREBP (Dme)
- PYGO1 (pygopus family PHD finger 1): implicated via orthology, IEA based on pygo (Dme)
- KCNK10 (potassium two pore domain channel subfamily K member 10): implicated via orthology, IEA based on Ork1 (Dme)
- KCNH7 (potassium voltage-gated channel subfamily H member 7): implicated via orthology, IEA based on sei (Dme)
- KCNK4 (potassium two pore domain channel subfamily K member 4): implicated via orthology, IEA based on Ork1 (Dme)
- KCNK2 (potassium two pore domain channel subfamily K member 2): implicated via orthology, IEA based on Ork1 (Dme)
- CHPT1 (choline phosphotransferase 1): implicated via orthology, IEA based on bbc (Dme)
- MMEL1 (membrane metalloendopeptidase like 1): implicated via orthology, IEA based on Nep4 (Dme)
- KCNQ3 (potassium voltage-gated channel subfamily Q member 3): implicated via orthology, IEA based on KCNQ (Dme)
- ETNK1 (ethanolamine kinase 1): implicated via orthology, IEA based on eas (Dme)
- ETNK2 (ethanolamine kinase 2): implicated via orthology, IEA based on eas (Dme)
- KCNK18 (potassium two pore domain channel subfamily K member 18): implicated via orthology, IEA based on sand (Dme)
- CAMK2B (calcium/calmodulin dependent protein kinase II beta): implicated via orthology, IEA based on CaMKII (Dme)
- CEPT1 (choline/ethanolamine phosphotransferase 1): implicated via orthology, IEA based on bbc (Dme)
- SLC6A2 (solute carrier family 6 member 2): implicated via orthology, IEA based on Slc6a2 (Mmu)
- KCNQ5 (potassium voltage-gated channel subfamily Q member 5): implicated via orthology, IEA based on KCNQ (Dme)
- CAMK2A (calcium/calmodulin dependent protein kinase II alpha): implicated via orthology, IEA based on CaMKII (Dme)
- KCNH2 (potassium voltage-gated channel subfamily H member 2): implicated via orthology, IEA based on sei (Dme)
- KCNMA1 (potassium calcium-activated channel subfamily M alpha 1): implicated via orthology, IEA based on slo (Dme)
- KCNU1 (potassium calcium-activated channel subfamily U member 1): implicated via orthology, IEA based on slo (Dme)
- KCNH6 (potassium voltage-gated channel subfamily H member 6): implicated via orthology, IEA based on sei (Dme)
- KCNK17 (potassium two pore domain channel subfamily K member 17): implicated via orthology, IEA based on Ork1 (Dme)
- CACNA2D2 (calcium voltage-gated channel auxiliary subunit alpha2delta 2): implicated via orthology, IEA based on stj (Dme)
- SREBF1 (sterol regulatory element binding transcription factor 1): implicated via orthology, IEA based on SREBP (Dme)
- PHEX (phosphate regulating endopeptidase X-linked): implicated via orthology, IEA based on Nep4 (Dme)
- PCYT2 (phosphate cytidylyltransferase 2, ethanolamine): implicated via orthology, IEA based on Pect (Dme)
- CAMK2G (calcium/calmodulin dependent protein kinase II gamma): implicated via orthology, IEA based on CaMKII (Dme)
- KCNK5 (potassium two pore domain channel subfamily K member 5): implicated via orthology, IEA based on Ork1 (Dme)

Further genes annotated to more specific terms (95):
- ABCC9 (ATP binding cassette subfamily C member 9)
- ACE (angiotensin I converting enzyme)
- AGER (advanced glycosylation end-product specific receptor)
- AGT (angiotensinogen)
- AGTR1 (angiotensin II receptor type 1)
- AGXT2 (alanine--glyoxylate aminotransferase 2)
- ALB (albumin)
- ANK2 (ankyrin 2)
- APLN (apelin)
- BMPR1A (bone morphogenetic protein receptor type 1A)
- CACNA1C (calcium voltage-gated channel subunit alpha1 C)
- CACNA1D (calcium voltage-gated channel subunit alpha1 D)
- CACNB2 (calcium voltage-gated channel auxiliary subunit beta 2)
- CALM1 (calmodulin 1)
- CALM3 (calmodulin 3)
- CAND2 (cullin associated and neddylation dissociated 2 (putative))
- CASQ2 (calsequestrin 2)
- CD36 (CD36 molecule (CD36 blood group))
- CD40 (CD40 molecule)
- CDKN1A (cyclin dependent kinase inhibitor 1A)
- CRP (C-reactive protein)
- EDN1 (endothelin 1)
- FKBP1B (FKBP prolyl isomerase 1B)
- FLT1 (fms related receptor tyrosine kinase 1)
- GATA5 (GATA binding protein 5)
- GJA1 (gap junction protein alpha 1)
- GJA5 (gap junction protein alpha 5)
- GNB2 (G protein subunit beta 2)
- GP6 (glycoprotein VI platelet)
- GPD1L (glycerol-3-phosphate dehydrogenase 1 like)
- GPX3 (glutathione peroxidase 3)
- GSN (gelsolin)
- H19 (H19 imprinted maternally expressed transcript)
- HCN1 (hyperpolarization activated cyclic nucleotide gated potassium channel 1)
- HCN4 (hyperpolarization activated cyclic nucleotide gated potassium channel 4)
- HGF (hepatocyte growth factor)
- HIF1A (hypoxia inducible factor 1 subunit alpha)
- IL2 (interleukin 2)
- IL6 (interleukin 6)
- ISL1 (ISL LIM homeobox 1)
- ITGAM (integrin subunit alpha M)
- KCNA5 (potassium voltage-gated channel subfamily A member 5)
- KCND3 (potassium voltage-gated channel subfamily D member 3)
- KCNE1 (potassium voltage-gated channel subfamily E regulatory subunit 1)
- KCNE2 (potassium voltage-gated channel subfamily E regulatory subunit 2)
- KCNE3 (potassium voltage-gated channel subfamily E regulatory subunit 3)
- KCNJ2 (potassium inwardly rectifying channel subfamily J member 2)
- KCNJ5 (potassium inwardly rectifying channel subfamily J member 5)
- KCNQ1 (potassium voltage-gated channel subfamily Q member 1)
- LMNA (lamin A/C)
- MAP3K7 (mitogen-activated protein kinase kinase kinase 7)
- MIR29A (microRNA 29a)
- MIR29B1 (microRNA 29b-1)
- MMP1 (matrix metallopeptidase 1)
- MMP2 (matrix metallopeptidase 2)
- MMP3 (matrix metallopeptidase 3)
- MMP9 (matrix metallopeptidase 9)
- MYH6 (myosin heavy chain 6)
- MYL4 (myosin light chain 4)
- NKX2-5 (NK2 homeobox 5)
- NKX2-6 (NK2 homeobox 6)
- NPPA (natriuretic peptide A)
- NUP155 (nucleoporin 155)
- PPBP (pro-platelet basic protein)
- PRKAG1 (protein kinase AMP-activated non-catalytic subunit gamma 1)
- PRKAG2 (protein kinase AMP-activated non-catalytic subunit gamma 2)
- PRKAG3 (protein kinase AMP-activated non-catalytic subunit gamma 3)
- PTGIR (prostaglandin I2 receptor)
- PTH (parathyroid hormone)
- RBM20 (RNA binding motif protein 20)
- REN (renin)
- ROBO1 (roundabout guidance receptor 1)
- RYR2 (ryanodine receptor 2)
- SCN1B (sodium voltage-gated channel beta subunit 1)
- SCN2B (sodium voltage-gated channel beta subunit 2)
- SCN3B (sodium voltage-gated channel beta subunit 3)
- SCN5A (sodium voltage-gated channel alpha subunit 5)
- SERPINE1 (serpin family E member 1)
- SLC4A3 (solute carrier family 4 member 3)
- SLC8A1 (solute carrier family 8 member A1)
- SLIT2 (slit guidance ligand 2)
- SOD1 (superoxide dismutase 1)
- TCF21 (transcription factor 21)
- TECRL (trans-2,3-enoyl-CoA reductase like)
- TFPI (tissue factor pathway inhibitor)
- TGFB1 (transforming growth factor beta 1)
- TLR2 (toll like receptor 2)
- TNF (tumor necrosis factor)
- TRDN (triadin)
- TRPM4 (transient receptor potential cation channel subfamily M member 4)
- TRPM7 (transient receptor potential cation channel subfamily M member 7)
- TTN (titin)
- VEGFA (vascular endothelial growth factor A)
- VWF (von Willebrand factor)
- ZFHX3 (zinc finger homeobox 3)
